Transcription factor: THAP2 (THAP domain containing 2)
Species: Homo sapiens
Database: ChEA3 tissue library, cervix
Content: genes co-expressed with the factor in samples of this tissue

Co-expressed genes (300):
IL6, MSR1, STX16-NPEPL1, CATSPERH, GADD45B, INPP5D, IAPP, SDF2, RP13-16H11.9, PXT1, RILPL2, FMC1, RP11-422P24.9, RP11-505K9.3, DPEP2, SCNM1, RP11-760D2.12, RP11-697E2.6, C10orf55, AP001187.11, IFITM9P, TMEM95, TPI1P2, TMT1AP1, RP11-305E17.4,
DQX1, OR8B9P, RP11-864G5.7, LL0XNC01-39B3.1, RP11-745A24.3, CH17-53B9.4, ST7L, JMJD6, ADAM24P, MYT1L, TTLL13, SSR1P2, AQP2, TREHP1, RP11-430L17.1, RP11-480D4.4, CRIPTOP7, MRPL53, AL358852.1, MARCHF10, LCMT2, DIS3L2P1, NSUN6, RPL3L, CBX3P2,
TMPOP2, LEKR1, RP11-109L13.5, HIGD2B, H2BC1, NENFP1, RP11-200A13.3, GPR61, RABGEF1, HIGD1AP5, APOLD1, RP11-481K16.2, BEST1, SURF1, TOB2P1, CALR3, RPL7P30, LL0XNC01-138C3.2, UQCC3, H4C10P, AC090958.1, H2AC1, TUBA4B, WDR38, CPA2,
GDF9, STK16, OR10J6P, RPL7P42, H1-12P, CFAP57, NTRK1, MAP3K8, ZNF394, ARIH2OS, ZNF143, CIDECP1, TSSK6, RP11-119F7.6, EIF4EBP3, HYPK, TSGA10IP, TRIM58, TULP1, MIP, SELENOH, AIFM3, FBXO47, TMEM145, RP11-478H13.4,
MVB12A, PET100, MAD2L1BP, PCP2, OR7E18P, NKIRAS2, RNF151, MEMO1P4, TMOD4, NFKBIE, RPS2P6, RPS15AP11, ELOCP28, ZAR1L, ZFAND2B, PPP1R1B, SLC25A21, SACK1C, RENBP, C2orf42, CEP44, RP11-548K12.6, DOC2GP, CHRNG, PARP8,
C12orf57, FSAF1, CAGE1, RP11-173M1.5, NGDN, TMEM134, SLC51A, NECAP2, RP11-408I18.9, RINL, EPB42, ADGRF3, TRAPPC2B, DNAAF1, METTL23, TAFA2, RP11-314A20.1, FAM120AOS, NANOS3, RP11-548K12.4, DNAJC30, RP13-122B23.9, CLDN10, RNASEK-C17orf49, UFSP1,
OR2Q1P, SLC35G6, RP5-964H19.4, RP11-434D2.9, RP11-244E17.1, USE1, H2BC16P, AC073072.1, UBL5, HARBI1, OTOA, ARL16, H2BC20P, H4C15, CIMAP1A, OR7A5, SMIM10L1, RP11-1109M24.12, BACC1, C1orf56, SEBOX, DNM1P38, TEX28, SLC2A14, HIGD1AP13,
P2RX5-TAX1BP3, ELAC1, COQ10B, CTD-2522B17.8, TTC32, HDDC3, COX7A2, NUP210L, AC073063.10, AL022578.1, TNFSF13, SLA2, RP11-98D18.7, AC012314.19, RP11-407P18.1, PCDHGA1, AF131216.1, PIGPP3, TRIM73, PPP1R27, WDR83, EFHB, COMMD3, SMIM19, AQP9,
B3GALT4, RHOQP1, SENP3-EIF4A1, EXOC3L4, ITGAE, TIMM10B, NDUFC1, RPL7AP65, ATAD3C, ZBED8L, CREM, SIGLEC15, ARC, ACSM6, DBIL5P, CCL3L3, H4C7, BTBD18, ARHGAP30, LSM5, CTD-2320J21.1, RP4-669B10.6, ZC3H12A, APOM, RP11-779O18.4,
LLNLR-271C9.1, HMBS, TNFAIP6, CTD-2183H9.7, BCL2A1, ICE2P1, C18orf32, WDR83OS, CHCHD7, CZIB, CA14, GNG7, CES1P2, AC011380.8, ST13P21, ZNF347, PFDN5, LIPT1, PIPOX, KMO, CCL3, CHCHD5, ZNF706, TRBV12-2, MRPL57,
CCL4L2, LINC03040, MAGEA2B, TSNAX-DISC1, SLC6A14, DBI, H2AJ, FBXL12, RPL21P121, RNF181, LPXN, RP13-488H8.1, IER5, GPR84, MOCS3, CYP1A2, RP5-875O13.6, FAM180B, SDHAF4, EIF1B, NDUFA2, RGS2, CHCHD2P5, CCL4, DYNLT2,
ZNF547, RP11-365P13.6, ZNF830, MRPS18C, AL513523.1, AL513523.2, C11orf71, SLIRP, CH17-8C20.5, MED26, RP5-859M6.1, SELENOK, LECT2, MPP1, NR1I3, WSCD1, ADGRE3, KCNN2, ABLIM2, COX19, COX17, RP11-1046B16.1, IL23A, ZNF396, BTBD19
